GOCC_RIBOSOME
Mus musculus, MSigDB 2026.2.Mm, GO cellular component

ribosome

Exact source: GO:0005840

Members (270):
Mrpl58, Rps27l, Rps15, Mrps18c, n-R5s194, Rps9, Rpl19, n-R5s58, n-R5s33, Rpl36a, Mrpl16, Rpl10l, Rpl6, Rpl7a, Isg15, Mrps2, Rpl24, Dmd, Mrps31, Mrpl19, Gspt1, Rpl34, n-R5s210, Mrpl55, Ptcd3,
Mrps25, Rpl32, Rpl32-ps1, Abce1, Riok3, Rpl23, Mrpl11, Eef2, Nck1, Mrps15, Rpl37a, n-R5s41, Oas1a, Mtg1, Rpl3, Fau, Rps3, Mrps22, Mrps28, Eif2ak4, Abcf1, Rpl39, Mrpl35, Mrpl40, Ddx3x,
Pelo, Mrps24, Mrpl54, Rplp1, Mrpl1, Rps18, Mrpl44, Mrps18b, Dap3, Mt3, Mrps23, Oas1c, Mrps10, n-R5s115, Mrpl49, Fxr1, Mrpl13, Gadd45gip1, Zcchc17, Mrpl32, Rpl41, Mrpl52, Mrpl51, Aurkaip1, Ubc,
Usp10, Rpl18a, Rpl39l, n-R5s12, Mrpl14, Mrpl22, mt-Rnr1, n-R5s197, n-R5s13, Ascc3, Mrps16, Rps24, Larp4, n-R5s173, Rps26, Rps7, Mrpl39, Etf1, Rps16, Rnf14, Rps29, Rpl9, Mrpl24, Rps8, Rpl17,
Rbm3, Mrps14, Mrpl30, Rpl14, n-R5s151, Mrpl46, Zfp598, Rpl36, Mrpl47, n-R5s1, Mrpl37, Rpl4, Mrps11, Mrpl34, Rpl27rt, Mrpl41, Tifab, Mrpl33, Uba52, Rplp2, Rpl7, Mrpl3, Fubp3, n-R5s86, Mrps35,
Rps2, Mrpl4, Apod, n-R5s5, Rpl11, Rnf10, Rps23, Rpl10, Mrpl53, Npm1, Snca, Rpl8, n-R5s136, Ltn1, Oas1h, Mrps27, Rpsa, Rpl28, Rpl29, n-R5s64, Eef1a1, n-R5s204, Rps27, n-R5s211, Elavl4,
Rnf25, Mrpl15, Mrpl2, Fxr2, Mrpl9, n-R5s195, Psma6, Rpl38, n-R5s88, Mrpl12, Rps4x, n-R5s92, Rpl22, Hspa14, n-R5s71, Rpl37, Hbs1l, Rps27a, Mrps5, n-R5s60, Rps11, mt-Rnr2, Mrpl17, Rps21, n-R5s25,
Mrpl57, n-R5s2, Mrpl42, Rps5, Nufip2, Mrpl38, Rpl22l1, Rps15a, Chchd1, Mrpl21, Oas1f, Mrps26, Mrps17, Rps25, Rpl13, Rpl5, Rpl12, Rpl27, Nr0b1, Rps3a1, Rps6, n-R5s7, n-R5s28, Mrpl48, Rpl35a,
Mrpl18, Pnpt1, Mrps7, Canx, Rpl3l, Rps20, Dhx29, Rps12, Rpl13a, Rps10, Rps19, Mrpl10, Rplp0, Rpl30, n-R5s209, Rps13, Rpl15, Rpl18, Gcn1, Dazl, n-R5s102, Mrps30, Mrpl23, Mrpl27, Rpl26,
n-R5s93, n-R5s127, Rpl7l1, Mrps33, Oas1e, n-R5s162, Ppargc1a, Gm6525, Mrpl45, Eif4g1, Rpl21, Rps17, n-R5s65, Rpl27a, n-R5s185, Mrps9, Mtg2, n-R5s152, Ubb, Oas1d, Rps14, Rplp1rt, Mrps34, Mrps21, Mrps6,
Cpeb2, Mrpl50, Rpl10a, Mrps12, Mrps18a, Mrpl28, Mrpl43, Mrpl20, Calr, Ascc2, Mrpl36, Repin1, Rack1, Rpl35, Gm6133, Rpl23a, Nemf, Rpl31, n-R5s109, Rps28
